YY1 (YY1 transcription factor) (part 3 of 4)
Homo sapiens, TFLink, small- and large-scale evidence

Targets, continued:
MON1B MON2 MORC1 MORC2 MORC3 MORC4 MORF4L1 MORF4L2 MORN1 MORN2 MORN3 MORN4 MORN5 MOSMO MOSPD1 MOSPD2 MOSPD3 MOV10 MOV10L1 MOXD1 MPC1 MPC1L MPC2 MPDU1 MPDZ
MPEG1 MPG MPHOSPH10 MPHOSPH6 MPHOSPH8 MPHOSPH9 MPI MPIG6B MPLKIP MPND MPO MPP1 MPP2 MPP3 MPP4 MPP7 MPPE1 MPPED1 MPPED2 MPRIP MPST MPV17 MPV17L MPV17L2 MPZ
MPZL1 MPZL2 MPZL3 MR1 MRAP MRAP2 MRAS MRC1 MRC2 MRE11 MREG MRFAP1 MRFAP1L1 MRGBP MRGPRF MRGPRX4 MRI1 MRM1 MRM2 MRM3 MRNIP MRO MROH1 MROH2A MROH5
MROH6 MROH7 MROH8 MRPL1 MRPL10 MRPL11 MRPL12 MRPL13 MRPL14 MRPL15 MRPL16 MRPL17 MRPL18 MRPL19 MRPL2 MRPL20 MRPL21 MRPL22 MRPL24 MRPL27 MRPL28 MRPL3 MRPL30 MRPL32 MRPL33
MRPL34 MRPL35 MRPL36 MRPL37 MRPL38 MRPL39 MRPL4 MRPL40 MRPL41 MRPL42 MRPL43 MRPL44 MRPL45 MRPL46 MRPL47 MRPL48 MRPL49 MRPL50 MRPL51 MRPL52 MRPL53 MRPL54 MRPL55 MRPL57 MRPL58
MRPL9 MRPS10 MRPS11 MRPS12 MRPS14 MRPS15 MRPS16 MRPS17 MRPS18A MRPS18B MRPS18C MRPS2 MRPS21 MRPS22 MRPS23 MRPS24 MRPS25 MRPS26 MRPS27 MRPS28 MRPS30 MRPS31 MRPS33 MRPS34 MRPS35
MRPS5 MRPS6 MRPS7 MRPS9 MRRF MRS2 MRTFA MRTFB MRTO4 MS4A1 MS4A13 MS4A14 MS4A15 MS4A2 MS4A6E MS4A7 MSANTD1 MSANTD2 MSANTD3 MSANTD4 MSC MSGN1 MSH2 MSH3 MSH4
MSH5 MSH6 MSI1 MSI2 MSL1 MSL2 MSL3 MSLN MSLNL MSMO1 MSMP MSN MSRA MSRB1 MSRB2 MSRB3 MST1 MST1R MSTO1 MSX1 MSX2 MT-ATP6 MT-ATP8 MT-CO1 MT-CO2
MT-CO3 MT-CYB MT-ND1 MT-ND2 MT-ND3 MT-ND4 MT-ND4L MT-ND6 MT1A MT1B MT1E MT1F MT1G MT1H MT1HL1 MT1M MT1X MT2A MT3 MTA1 MTA2 MTA3 MTAP MTARC1 MTARC2
MTBP MTCH1 MTCH2 MTCL1 MTCL2 MTCL3 MTCP1 MTDH MTERF1 MTERF2 MTERF3 MTERF4 MTF1 MTF2 MTFMT MTFP1 MTFR1 MTFR1L MTFR2 MTG1 MTG2 MTHFD1 MTHFD1L MTHFD2 MTHFD2L
MTHFR MTHFS MTHFSD MTIF2 MTIF3 MTLN MTM1 MTMR1 MTMR10 MTMR11 MTMR12 MTMR14 MTMR2 MTMR3 MTMR4 MTMR7 MTMR8 MTMR9 MTNAP1 MTNR1A MTNR1B MTO1 MTOR MTPAP MTPN
MTR MTRES1 MTREX MTRF1 MTRF1L MTRFR MTRNR2L1 MTRNR2L8 MTRR MTSS1 MTSS2 MTTP MTURN MTUS1 MTUS2 MTX1 MTX2 MTX3 MUC1 MUC12 MUC13 MUC17 MUC2 MUC20 MUC21
MUC3A MUC4 MUC5AC MUC5B MUC6 MUCL1 MUL1 MUS81 MUSTN1 MUTYH MVB12A MVB12B MVD MVK MVP MX1 MX2 MXD1 MXD3 MXD4 MXI1 MXRA5 MXRA7 MXRA8 MYADM
MYADML2 MYB MYBBP1A MYBL1 MYBL2 MYBPC1 MYBPC2 MYBPHL MYC MYCBP MYCBP2 MYCBPAP MYCL MYCN MYCT1 MYD88 MYDGF MYEF2 MYEOV MYG1 MYH10 MYH11 MYH14 MYH6 MYH7B
MYH9 MYL11 MYL12A MYL12B MYL2 MYL3 MYL4 MYL5 MYL6 MYL6B MYLIP MYLK MYLK2 MYLK3 MYLK4 MYMK MYNN MYO10 MYO15A MYO15B MYO18A MYO18B MYO19 MYO1A MYO1B
MYO1C MYO1D MYO1E MYO1F MYO1G MYO1H MYO3A MYO3B MYO5A MYO5B MYO5C MYO6 MYO7A MYO9A MYO9B MYOC MYOCD MYOD1 MYOF MYOM1 MYOM2 MYOM3 MYORG MYOZ3 MYPN
MYPOP MYRF MYRIP MYSM1 MYT1 MYT1L MYZAP MZB1 MZF1 MZT1 MZT2A MZT2B N4BP1 N4BP2 N4BP2L1 N4BP2L2 N4BP3 NAA10 NAA11 NAA15 NAA16 NAA20 NAA25 NAA30 NAA35
NAA38 NAA40 NAA50 NAA60 NAA80 NAAA NAALAD2 NAALADL1 NAALADL2 NAB1 NAB2 NABP1 NABP2 NACA NACA2 NACAD NACC1 NACC2 NADK NADK2 NADSYN1 NAE1 NAF1 NAGA NAGK
NAGLU NAGPA NAGS NAIF1 NALCN NALF1 NALF2 NAMPT NANOS1 NANOS2 NANOS3 NANP NANS NAP1L1 NAP1L2 NAP1L3 NAP1L4 NAP1L5 NAP1L6P NAPA NAPB NAPEPLD NAPG NAPRT NAPSA
NARF NARS1 NARS2 NASP NAT1 NAT10 NAT14 NAT16 NAT2 NAT8 NAT9 NATD1 NAV1 NAV2 NAXD NAXE NBAS NBDY NBEA NBEAL1 NBEAL2 NBL1 NBN NBPF1 NBPF11
NBPF12 NBPF14 NBPF15 NBPF19 NBPF26 NBPF3 NBPF9 NBR1 NCALD NCAM1 NCAM2 NCAN NCAPD2 NCAPD3 NCAPG NCAPG2 NCAPH NCAPH2 NCBP1 NCBP2 NCBP2AS2 NCBP2L NCBP3 NCCRP1 NCDN
NCEH1 NCF2 NCF4 NCK1 NCK2 NCKAP1 NCKAP1L NCKAP5 NCKAP5L NCKIPSD NCLN NCMAP NCOA1 NCOA2 NCOA3 NCOA4 NCOA5 NCOA6 NCOA7 NCOR1 NCOR2 NCR1 NCR2 NCR3 NCR3LG1
NCS1 NCSTN NDC1 NDC80 NDE1 NDEL1 NDFIP1 NDFIP2 NDNF NDOR1 NDP NDRG1 NDRG2 NDRG3 NDRG4 NDST1 NDST2 NDST3 NDUFA1 NDUFA10 NDUFA11 NDUFA12 NDUFA13 NDUFA2 NDUFA3
NDUFA5 NDUFA6 NDUFA7 NDUFA8 NDUFA9 NDUFAB1 NDUFAF1 NDUFAF2 NDUFAF3 NDUFAF4 NDUFAF5 NDUFAF6 NDUFAF7 NDUFAF8 NDUFB1 NDUFB10 NDUFB11 NDUFB2 NDUFB3 NDUFB4 NDUFB5 NDUFB6 NDUFB7 NDUFB8 NDUFB9
NDUFC1 NDUFC2 NDUFC2-KCTD14 NDUFS1 NDUFS2 NDUFS3 NDUFS4 NDUFS5 NDUFS6 NDUFS7 NDUFS8 NDUFV1 NDUFV2 NDUFV3 NEB NEBL NECAB1 NECAB2 NECAB3 NECAP1 NECAP2 NECTIN1 NECTIN2 NECTIN3 NECTIN4
NEDD1 NEDD4 NEDD4L NEDD8 NEDD8-MDP1 NEDD9 NEFH NEFL NEFM NEGR1 NEIL1 NEIL2 NEIL3 NEK1 NEK10 NEK11 NEK2 NEK3 NEK4 NEK5 NEK6 NEK7 NEK8 NEK9 NELFA
NELFB NELFCD NELFE NELL1 NELL2 NEMF NEMP1 NEMP2 NENF NEO1 NES NET1 NETO1 NETO2 NEU1 NEU2 NEU3 NEU4 NEURL1 NEURL1B NEURL2 NEURL3 NEURL4 NEUROD1 NEUROD2
NEUROD4 NEUROG1 NEUROG2 NEUROG3 NEXMIF NEXN NF1 NF2 NFAM1 NFASC NFAT5 NFATC1 NFATC2 NFATC2IP NFATC3 NFATC4 NFE2 NFE2L1 NFE2L2 NFE2L3 NFIA NFIB NFIC NFIL3 NFIX
NFKB1 NFKB2 NFKBIA NFKBIB NFKBID NFKBIE NFKBIL1 NFKBIZ NFRKB NFS1 NFU1 NFX1 NFXL1 NFYA NFYB NFYC NGB NGDN NGEF NGF NGFR NGLY1 NGRN NHEJ1 NHERF1
NHERF2 NHLRC1 NHLRC2 NHLRC3 NHLRC4 NHP2 NHS NHSL1 NHSL2 NHSL3 NIBAN1 NIBAN2 NIBAN3 NICN1 NICOL1 NID1 NID2 NIF3L1 NIFK NIM1K NIN NINJ1 NINJ2 NINL NIP7
NIPA1 NIPA2 NIPAL1 NIPAL2 NIPAL3 NIPAL4 NIPBL NIPSNAP1 NIPSNAP2 NIPSNAP3A NIPSNAP3B NISCH NIT1 NIT2 NKAIN1 NKAIN2 NKAIN3 NKAIN4 NKAP NKAPD1 NKAPL NKD1 NKD2 NKG7 NKIRAS1
NKIRAS2 NKPD1 NKRF NKTR NKX1-2 NKX2-1 NKX2-2 NKX2-3 NKX2-4 NKX2-5 NKX2-6 NKX3-1 NKX3-2 NKX6-1 NKX6-2 NKX6-3 NLE1 NLGN1 NLGN2 NLGN3 NLGN4X NLGN4Y NLK NLN NLRC3
NLRC4 NLRC5 NLRP1 NLRP12 NLRP14 NLRP2 NLRP3 NLRP6 NLRP7 NLRX1 NMB NMBR NMD3 NME1 NME2 NME3 NME4 NME5 NME6 NME7 NME9 NMI NMNAT1 NMNAT2 NMNAT3
NMRAL1 NMRK1 NMRK2 NMT1 NMT2 NMU NMUR1 NNAT NNMT NNT NOA1 NOAZFP NOB1 NOC2L NOC3L NOC4L NOCT NOD1 NOD2 NODAL NOG NOL10 NOL11 NOL12 NOL3
NOL4 NOL4L NOL6 NOL7 NOL8 NOL9 NOLC1 NOM1 NOMO1 NOMO2 NOMO3 NONO NOP10 NOP14 NOP16 NOP2 NOP53 NOP56 NOP58 NOP9 NOPCHAP1 NOS1 NOS1AP NOS2 NOS3
NOSIP NOSTRIN NOTCH1 NOTCH2 NOTCH2NLA NOTCH3 NOTCH4 NOTUM NOVA1 NOVA2 NOX1 NOX4 NOX5 NOXA1 NOXO1 NPAS1 NPAS2 NPAS3 NPAS4 NPAT NPB NPC1 NPC1L1 NPC2 NPDC1
NPEPL1 NPEPPS NPFF NPFFR1 NPFFR2 NPHP1 NPHP3 NPHP4 NPHS1 NPIPB2 NPL NPLOC4 NPM1 NPM2 NPM3 NPNT NPPB NPPC NPR1 NPR2 NPR3 NPRL2 NPRL3 NPSR1 NPTN
NPTX1 NPTX2 NPTXR NPW NPY NPY1R NPY2R NPY5R NQO1 NQO2 NR0B1 NR0B2 NR1D1 NR1D2 NR1H2 NR1H3 NR1H4 NR1I2 NR1I3 NR2C1 NR2C2 NR2C2AP NR2E1 NR2E3 NR2F1
NR2F2 NR2F6 NR3C1 NR3C2 NR4A1 NR4A2 NR4A3 NR5A1 NR5A2 NR6A1 NRARP NRAS NRBF2 NRBP1 NRBP2 NRCAM NRDC NRDE2 NREP NRF1 NRG1 NRG2 NRG3 NRG4 NRGN
NRIP1 NRIP3 NRL NRM NRN1 NRN1L NRP1 NRP2 NRROS NRSN1 NRSN2 NRTN NRXN1 NRXN2 NRXN3 NSA2 NSD1 NSD2 NSD3 NSDHL NSFL1C NSG1 NSG2 NSL1 NSMAF
NSMCE1 NSMCE2 NSMCE3 NSMCE4A NSMF NSRP1 NSUN2 NSUN3 NSUN4 NSUN5 NSUN6 NSUN7 NT5C NT5C1A NT5C1B NT5C2 NT5C3A NT5C3B NT5DC1 NT5DC2 NT5DC3 NT5E NT5M NTAN1 NTAQ1
NTF3 NTF4 NTHL1 NTM NTMT1 NTMT2 NTN1 NTN3 NTN4 NTN5 NTNG1 NTNG2 NTPCR NTRK1 NTRK2 NTRK3 NTS NTSR1 NUAK1 NUAK2 NUB1 NUBP1 NUBP2 NUBPL NUCB1
NUCB2 NUCKS1 NUCLEOLIN NUDC NUDCD1 NUDCD2 NUDCD3 NUDT1 NUDT10 NUDT11 NUDT12 NUDT13 NUDT14 NUDT15 NUDT16 NUDT16L1 NUDT17 NUDT18 NUDT19 NUDT2 NUDT21 NUDT22 NUDT3 NUDT4 NUDT4B
NUDT5 NUDT6 NUDT7 NUDT8 NUDT9 NUF2 NUFIP1 NUFIP2 NUGGC NUMA1 NUMB NUMBL NUP107 NUP133 NUP153 NUP155 NUP160 NUP188 NUP205 NUP210 NUP210L NUP214 NUP35 NUP37 NUP42
NUP43 NUP50 NUP54 NUP58 NUP62 NUP62CL NUP85 NUP88 NUP93 NUP98 NUPR1 NUS1 NUSAP1 NUTF2 NUTM1 NVL NWD1 NWD2 NXF1 NXN NXNL2 NXPE3 NXPH1 NXPH2 NXPH3
NXPH4 NXT1 NXT2 NYAP1 NYNRIN NYX OAF OARD1 OAS1 OAS2 OAS3 OASL OAT OAZ1 OAZ2 OAZ3 OBI1 OBSCN OBSCN-AS1 OBSL1 OCA2 OCC1 OCEL1 OCIAD1 OCIAD2
OCLN OCRL OCSTAMP ODAD1 ODAD2 ODAD3 ODAD4 ODAPH ODC1 ODF1 ODF2 ODF2L ODF4 ODR4 OFD1 OGA OGDH OGDHL OGFOD1 OGFOD2 OGFOD3 OGFR OGFRL1 OGG1 OGN
OGT OIP5 OIT3 OLA1 OLFM1 OLFM2 OLFM3 OLFML1 OLFML2A OLFML2B OLFML3 OLIG1 OLIG2 OLIG3 OMA1 OMD OMG OMP ONECUT1 ONECUT2 ONECUT3 OOEP OPA1 OPA3 OPALIN
OPCML OPHN1 OPLAH OPN1LW OPN3 OPN4 OPN5 OPRD1 OPRK1 OPRL1 OPRM1 OPTN OR10A5 OR10J5 OR10S1 OR2AG2 OR2V1 OR3A2 OR4D11 OR4D9 OR51B5 OR51D1 OR51Q1 OR52N2 OR52N4
OR56A3 OR6J1 OR6Q1 OR7C1 OR7G2 OR7G3 ORAI1 ORAI2 ORAI3 ORC1 ORC2 ORC3 ORC4 ORC5 ORC6 ORM1 ORM2 ORMDL1 ORMDL2 ORMDL3 OS9 OSBP OSBP2 OSBPL10 OSBPL11
OSBPL1A OSBPL2 OSBPL3 OSBPL5 OSBPL6 OSBPL7 OSBPL8 OSBPL9 OSCAR OSCP1 OSER1 OSGEP OSGEPL1 OSGIN1 OSGIN2 OSM OSMR OSR1 OSR2 OST4 OSTC OSTF1 OSTM1 OTC OTOA
OTOG OTOP2 OTOP3 OTP OTUB1 OTUB2 OTUD1 OTUD3 OTUD4 OTUD5 OTUD6B OTUD7A OTUD7B OTULIN OTULINL OTX1 OTX2 OVCA2 OVCH1 OVGP1 OVOL1 OVOL2 OXA1L OXCT1 OXCT2
OXGR1 OXLD1 OXNAD1 OXR1 OXSM OXSR1 OXT OXTR P2RX1 P2RX2 P2RX4 P2RX5 P2RX6 P2RX7 P2RY1 P2RY10 P2RY11 P2RY12 P2RY13 P2RY2 P2RY6 P2RY8 P3H1 P3H2 P3H3
P3H4 P3R3URF P3R3URF-PIK3R3 P4HA1 P4HA2 P4HA3 P4HB P4HTM PA2G4 PAAF1 PAAT PABIR1 PABIR2 PABIR3 PABPC1 PABPC1L PABPC4 PABPC4L PABPC5 PABPN1 PACC1 PACRG PACRGL PACS1 PACS2
PACSIN1 PACSIN2 PACSIN3 PADI1 PADI2 PADI3 PADI4 PAEP PAF1 PAFAH1B1 PAFAH1B2 PAFAH1B3 PAFAH2 PAG1 PAGE2 PAGE2B PAGE3 PAGE5 PAGR1 PAH PAICS PAIP1 PAIP2 PAIP2B PAK1
PAK1IP1 PAK2 PAK4 PAK5 PAK6 PALB2 PALD1 PALLD PALM PALM2AKAP2 PALM3 PALMD PALS1 PALS2 PAM PAM16 PAMR1 PAN2 PAN3 PANK1 PANK2 PANK3 PANK4 PANO1 PANX1
PANX2 PANX3 PAOX PAPLN PAPOLA PAPOLB PAPOLG PAPPA PAPSS1 PAPSS2 PAQR3 PAQR4 PAQR5 PAQR6 PAQR7 PAQR8 PAQR9 PARD3 PARD3B PARD6A PARD6B PARG PARK7 PARL PARM1
PARN PARP1 PARP10 PARP11 PARP12 PARP14 PARP15 PARP16 PARP2 PARP3 PARP4 PARP6 PARP8 PARP9 PARPBP PARS2 PARVA PARVB PARVG PASD1 PASK PATJ PATL1 PATL2 PATZ1
PAWR PAX1 PAX2 PAX3 PAX4 PAX5 PAX6 PAX7 PAX8 PAX9 PAXBP1 PAXIP1 PAXX PBDC1 PBK PBLD PBRM1 PBX1 PBX2 PBX3 PBX4 PBXIP1 PC PCBD1 PCBD2
PCBP1 PCBP2 PCBP3 PCBP4 PCCA PCCB PCDH1 PCDH10 PCDH12 PCDH15 PCDH17 PCDH18 PCDH19 PCDH20 PCDH7 PCDH8 PCDH9 PCDHA1 PCDHA10 PCDHA11 PCDHA12 PCDHA13 PCDHA4 PCDHAC1 PCDHAC2
PCDHB10 PCDHB13 PCDHB14 PCDHB16 PCDHB2 PCDHB3 PCDHB5 PCDHB7 PCDHB9 PCDHGA1 PCDHGA10 PCDHGA11 PCDHGA12 PCDHGA2 PCDHGA3 PCDHGA6 PCDHGA7 PCDHGA8 PCDHGA9 PCDHGB1 PCDHGB2 PCDHGB3 PCDHGB4 PCDHGB5 PCDHGB6
PCDHGB7 PCDHGC3 PCDHGC4 PCED1A PCED1B PCF11 PCGF1 PCGF2 PCGF3 PCGF5 PCGF6 PCID2 PCIF1 PCK1 PCK2 PCLAF PCLO PCM1 PCMT1 PCMTD1 PCMTD2 PCNA PCNP PCNT PCNX1
PCNX2 PCNX3 PCNX4 PCOLCE PCOLCE2 PCP4 PCP4L1 PCSK1 PCSK1N PCSK2 PCSK4 PCSK5 PCSK6 PCSK7 PCSK9 PCTP PCYOX1 PCYOX1L PCYT1A PCYT2 PDAP1 PDCD1 PDCD10 PDCD11 PDCD1LG2
PDCD2 PDCD2L PDCD4 PDCD5 PDCD6 PDCD6IP PDCD7 PDCL PDCL2 PDCL3 PDE10A PDE11A PDE12 PDE1A PDE1B PDE1C PDE2A PDE3A PDE3B PDE4A PDE4B PDE4C PDE4D PDE4DIP PDE5A
PDE6B PDE6D PDE6G PDE7A PDE7B PDE8A PDE8B PDE9A PDF PDGFA PDGFB PDGFC PDGFD PDGFRA PDGFRB PDHA1 PDHA2 PDHB PDHX PDIA2 PDIA3 PDIA4 PDIA5 PDIA6 PDIK1L
PDK1 PDK2 PDK3 PDK4 PDLIM1 PDLIM2 PDLIM3 PDLIM4 PDLIM5 PDLIM7 PDP1 PDP2 PDPK1 PDPN PDPR PDRG1 PDS5A PDS5B PDSS1 PDSS2 PDX1 PDXDC1 PDXK PDXP PDYN
PDZD11 PDZD2 PDZD4 PDZD7 PDZD8 PDZD9 PDZK1 PDZK1IP1 PDZRN3 PDZRN4 PEA15 PEAK1 PEAK3 PEAR1 PEBP1 PEBP4 PECAM1 PECR PEDS1 PEDS1-UBE2V1 PEF1 PEG10 PEG3 PELI1 PELI2
PELI3 PELO PELP1 PEMT PENK PEPD PER1 PER2 PER3 PERCC1 PERM1 PERP PES1 PET100 PET117 PEX1 PEX10 PEX11A PEX11B PEX11G PEX12 PEX13 PEX14 PEX16 PEX19
PEX2 PEX26 PEX3 PEX39 PEX5 PEX5L PEX6 PEX7 PFAS PFDN1 PFDN2 PFDN4 PFDN5 PFDN6 PFKFB1 PFKFB2 PFKFB3 PFKFB4 PFKL PFKM PFKP PFN1 PFN2 PFN3 PFN4
PGAM1 PGAM2 PGAM4 PGAM5 PGAP1 PGAP2 PGAP3 PGAP4 PGAP6 PGBD1 PGBD2 PGBD3 PGBD4 PGBD5 PGC PGCKA1 PGD PGF PGGHG PGGT1B PGK1 PGLS PGLYRP2 PGLYRP4 PGM1
PGM2 PGM2L1 PGM3 PGP PGPEP1 PGPEP1L PGR PGRMC1 PGRMC2 PGS1 PHACTR1 PHACTR2 PHACTR3 PHACTR4 PHAF1 PHAX PHB1 PHB2 PHC1 PHC2 PHC3 PHETA1 PHETA2 PHF1 PHF10
PHF11 PHF12 PHF13 PHF14 PHF19 PHF2 PHF20 PHF20L1 PHF21A PHF21B PHF23 PHF24 PHF3 PHF5A PHF6 PHF7 PHF8 PHGDH PHIP PHKA1 PHKA2 PHKB PHKG1 PHKG2 PHLDA1
PHLDA2 PHLDA3 PHLDB1 PHLDB2 PHLDB3 PHLPP1 PHLPP2 PHOSPHO1 PHOSPHO2 PHOX2A PHPT1 PHRF1 PHTF1 PHTF2 PHYH PHYHD1 PHYHIP PHYHIPL PHYKPL PI4K2A PI4K2B PI4KA PI4KB PIANP PIAS1
PIAS2 PIAS3 PIAS4 PIBF1 PICALM PICK1 PID1 PIDD1 PIERCE1 PIERCE2 PIEZO1 PIEZO2 PIF1 PIGA PIGB PIGBOS1 PIGC PIGF PIGG PIGH PIGK PIGL PIGM PIGN PIGO
PIGP PIGQ PIGR PIGS PIGT PIGU PIGV PIGW PIGX PIGY PIGZ PIH1D1 PIH1D2 PIK3AP1 PIK3C2A PIK3C2B PIK3C2G PIK3C3 PIK3CA PIK3CB PIK3CD PIK3CG PIK3IP1 PIK3R1 PIK3R2
PIK3R3 PIK3R4 PIK3R5 PIK3R6 PIKFYVE PILRA PIM1 PIM2 PIM3 PIMREG PIN1 PIN4 PINK1 PINLYP PINX1 PIP4K2A PIP4K2B PIP4K2C PIP4P1 PIP4P2 PIP5K1A PIP5K1B PIP5K1C PIP5KL1 PIPOX
PIR PISD PITHD1 PITPNA PITPNB PITPNC1 PITPNM1 PITPNM2 PITPNM3 PITRM1 PITX1 PITX2 PITX3 PIWIL1 PIWIL2 PIWIL4 PJA1 PJA2 PJVK PKD1 PKD1L1 PKD1L2 PKD2 PKD2L1 PKD2L2
PKDCC PKHD1 PKHD1L1 PKIA PKIB PKIG PKLR PKM PKMYT1 PKN1 PKN2 PKN3 PKNOX1 PKNOX2 PKP1 PKP2 PKP3 PKP4 PLA1A PLA2G12A PLA2G12B PLA2G15 PLA2G1B PLA2G2A PLA2G2D
PLA2G2E PLA2G3 PLA2G4A PLA2G4B PLA2G4C PLA2G4D PLA2G5 PLA2G6 PLA2G7 PLA2R1 PLAA PLAAT1 PLAAT2 PLAAT3 PLAAT4 PLAC1 PLAC8 PLAC9 PLAG1 PLAGL1 PLAGL2 PLAT PLAU PLAUR PLBD1
PLBD2 PLCB1 PLCB2 PLCB3 PLCB4 PLCD1 PLCD3 PLCD4 PLCE1 PLCG1 PLCG2 PLCH1 PLCH2 PLCL1 PLCL2 PLCXD1 PLCXD2 PLCXD3 PLCZ1 PLD1 PLD2 PLD3 PLD4 PLD5 PLD6
PLEC PLEK PLEK2 PLEKHA1 PLEKHA2 PLEKHA3 PLEKHA4 PLEKHA5 PLEKHA6 PLEKHA7 PLEKHA8 PLEKHB1 PLEKHB2 PLEKHD1 PLEKHF1 PLEKHF2 PLEKHG1 PLEKHG2 PLEKHG3 PLEKHG4 PLEKHG4B PLEKHG5 PLEKHG6 PLEKHG7 PLEKHH1
PLEKHH2 PLEKHH3 PLEKHJ1 PLEKHM1 PLEKHM2 PLEKHM3 PLEKHN1 PLEKHO1 PLEKHO2 PLG PLGLB1 PLGRKT PLIN1 PLIN2 PLIN3 PLIN4 PLIN5 PLK1 PLK2 PLK3 PLK4 PLK5 PLLP PLOD1 PLOD2
PLOD3 PLP1 PLP2 PLPBP PLPP1 PLPP2 PLPP3 PLPP4 PLPP5 PLPP6 PLPP7 PLPPR1 PLPPR2 PLPPR3 PLPPR4 PLPPR5 PLRG1 PLS1 PLS3 PLSCR1 PLSCR2 PLSCR3 PLSCR4 PLTP PLVAP
PLXDC1 PLXDC2 PLXNA2 PLXNA3 PLXNA4 PLXNB1 PLXNB2 PLXNB3 PLXNC1 PLXND1 PM20D1 PM20D2 PMAIP1 PMEL PMEPA1 PMF1 PMFBP1 PML PMM1 PMM2 PMP22 PMPCA PMPCB PMS1 PMS2
PMVK PNCK PNISR PNKD PNKP PNLDC1 PNLIPRP1 PNMA1 PNMA2 PNMA5 PNMA6F PNMA8A PNMA8C PNMT PNN PNO1 PNOC PNP PNPLA2 PNPLA3 PNPLA4 PNPLA6 PNPLA7 PNPLA8 PNPO
PNPT1 PNRC1 PNRC2 POC1A POC1B POC1B-GALNT4 POC5 PODN PODNL1 PODXL PODXL2 POF1B POFUT1 POFUT2 POFUT3 POFUT4 POGK POGLUT1 POGLUT2 POGLUT3 POGZ POLA1 POLA2 POLB POLD1
POLD2 POLD3 POLD4 POLDIP2 POLDIP3 POLE POLE2 POLE3 POLE4 POLG POLG2 POLH POLI POLK POLL POLM POLN POLQ POLR1A POLR1B POLR1C POLR1D POLR1E POLR1F POLR1G
POLR1H POLR2A POLR2B POLR2C POLR2D POLR2E POLR2F POLR2G POLR2H POLR2I POLR2J POLR2J2 POLR2J3 POLR2K POLR2L POLR2M POLR3A POLR3B POLR3C POLR3D POLR3E POLR3F POLR3G POLR3GL POLR3H
POLR3K POLRMT POM121 POM121C POM121L12 POM121L2 POMC POMGNT1 POMGNT2 POMK POMP POMT1 POMT2 POMZP3 PON1 PON2 PON3 POP1 POP4 POP5 POP7 POPDC1 POPDC2 POPDC3 POR
PORCN POSTN POT1 POTEF POTEH POU2AF1 POU2AF3 POU2F1 POU2F2 POU2F3 POU3F1 POU3F2 POU3F3 POU3F4 POU4F1 POU4F2 POU4F3 POU5F2 POU6F1 POU6F2 PPA1 PPA2 PPAN PPARA PPARD
PPARG PPARGC1A PPARGC1B PPAT PPCDC PPCS PPDPF PPEF1 PPFIA1 PPFIA2 PPFIA3 PPFIA4 PPFIBP1 PPFIBP2 PPHLN1 PPIA PPIB PPIC PPID PPIE PPIF PPIG PPIH PPIL1 PPIL2
PPIL3 PPIL4 PPIL6 PPIP5K2 PPL PPM1A PPM1B PPM1D PPM1E PPM1F PPM1G PPM1H PPM1J PPM1K PPM1L PPM1M PPM1N PPME1 PPOX PPP1CA PPP1CB PPP1CC PPP1R10 PPP1R11 PPP1R12A
PPP1R12B PPP1R12C PPP1R13B PPP1R13L PPP1R14A PPP1R14B PPP1R14C PPP1R14D PPP1R15A PPP1R15B PPP1R16A PPP1R16B PPP1R17 PPP1R18 PPP1R1A PPP1R1B PPP1R1C PPP1R2 PPP1R21 PPP1R26 PPP1R2C PPP1R35 PPP1R36 PPP1R37 PPP1R3A
PPP1R3B PPP1R3C PPP1R3D PPP1R3E PPP1R3F PPP1R3G PPP1R42 PPP1R7 PPP1R8 PPP1R9A PPP1R9B PPP2CA PPP2CB PPP2R1A PPP2R1B PPP2R2A PPP2R2B PPP2R2C PPP2R2D PPP2R3A PPP2R3B PPP2R3C PPP2R5A PPP2R5B PPP2R5C
PPP2R5D PPP2R5E PPP3CA PPP3CB PPP3CC PPP3R1 PPP4C PPP4R1 PPP4R2 PPP4R3A PPP4R3B PPP4R4 PPP5C PPP5D1P PPP6C PPP6R1 PPP6R2 PPP6R3 PPRC1 PPT1 PPT2 PPTC7 PPWD1 PPY PQBP1
PRAC1 PRAC2 PRADC1 PRAF2 PRAG1 PRAM1 PRAME PRAP1 PRC1 PRCC PRCD PRCP PRDM1 PRDM10 PRDM11 PRDM12 PRDM13 PRDM14 PRDM15 PRDM16 PRDM2 PRDM4 PRDM5 PRDM6 PRDM8
PRDM9 PRDX1 PRDX2 PRDX3 PRDX4 PRDX5 PRDX6 PREB PRELID1 PRELID2 PRELID3A PRELID3B PREP PREPL PREX1 PREX2 PRF1 PRG4 PRH1 PRICKLE1 PRICKLE2 PRICKLE3 PRICKLE4 PRIM1 PRIM2
PRIMA1 PRIMPOL PRKAA1 PRKAA2 PRKAB1 PRKAB2 PRKACA PRKACB PRKAG1 PRKAG2 PRKAR1A PRKAR1B PRKAR2A PRKAR2B PRKCA PRKCB PRKCD PRKCE PRKCG PRKCH PRKCI PRKCQ PRKCSH PRKCZ PRKD1
PRKD2 PRKD3 PRKDC PRKG1 PRKG2 PRKN PRKRA PRKRIP1 PRKX PRLHR PRLR PRM3 PRMT1 PRMT2 PRMT2IP PRMT3 PRMT5 PRMT6 PRMT7 PRMT8 PRMT9 PRND PRNP PRNT PROB1
PROC PROCA1 PROCR PROK2 PROKR1 PROKR2 PROM1 PROM2 PROP1 PRORP PROS1 PROSER1 PROSER2 PROSER3 PROX1 PROZ PRP4K PRPF18 PRPF19 PRPF3 PRPF31 PRPF38A PRPF38B PRPF39 PRPF4
PRPF40A PRPF40B PRPF6 PRPF8 PRPH PRPS1 PRPS2 PRPSAP1 PRPSAP2 PRR11 PRR12 PRR13 PRR14 PRR14L PRR15 PRR15L PRR16 PRR18 PRR19 PRR20D PRR22 PRR23A PRR27 PRR29 PRR3
PRR33 PRR34 PRR35 PRR36 PRR4 PRR5 PRR5-ARHGAP8 PRR5L PRR7 PRRC1 PRRC2A PRRC2B PRRC2C PRRG1 PRRG2 PRRG3 PRRG4 PRRT1 PRRT1B PRRT2 PRRT3 PRRT4 PRRX1 PRRX2 PRSS12
PRSS16 PRSS21 PRSS22 PRSS23 PRSS27 PRSS33 PRSS35 PRSS36 PRSS38 PRSS41 PRSS45P PRSS48 PRSS50 PRSS51 PRSS53 PRSS55 PRSS56 PRSS8 PRTFDC1 PRTG PRUNE1 PRUNE2 PRX PRXL2A PRXL2B
PRXL2C PSAP PSAPL1 PSAT1 PSCA PSD PSD2 PSD3 PSD4 PSEN1 PSEN2 PSENEN PSG2 PSG4 PSG5 PSG6 PSG9 PSIP1 PSKH1 PSKH2 PSMA1 PSMA2 PSMA3 PSMA4 PSMA5
PSMA6 PSMA7 PSMA8 PSMB1 PSMB10 PSMB2 PSMB3 PSMB4 PSMB5 PSMB6 PSMB7 PSMB8 PSMB9 PSMC1 PSMC2 PSMC3 PSMC3IP PSMC4 PSMC5 PSMC6 PSMD1 PSMD10 PSMD11 PSMD12 PSMD13
PSMD14 PSMD2 PSMD3 PSMD4 PSMD5 PSMD6 PSMD7 PSMD8 PSMD9 PSME1 PSME2 PSME3 PSME3IP1 PSME4 PSMF1 PSMG1 PSMG2 PSMG3 PSMG4 PSORS1C1 PSORS1C2 PSPC1 PSPH PSPN PSRC1
PSTK PSTPIP1 PSTPIP2 PTAR1 PTBP1 PTBP2 PTBP3 PTCD1 PTCD2 PTCD3 PTCH1 PTCH2 PTCHD1 PTCHD4 PTCRA PTDSS1 PTDSS2 PTEN PTER PTF1A PTGDR PTGDR2 PTGDS PTGER1 PTGER2
PTGER3 PTGER4 PTGES PTGES2 PTGES3 PTGES3L PTGFR PTGFRN PTGIR PTGIS PTGR1 PTGR2 PTGR3 PTGS1 PTGS2 PTH1R PTHLH PTK2 PTK2B PTK6 PTK7 PTMA PTMS PTOV1 PTP4A1
PTP4A2 PTP4A3 PTPA PTPDC1 PTPMT1 PTPN1 PTPN11 PTPN12 PTPN13 PTPN14 PTPN18 PTPN2 PTPN20 PTPN21 PTPN22 PTPN23 PTPN3 PTPN4 PTPN5 PTPN6 PTPN7 PTPN9 PTPRA PTPRB PTPRC
PTPRCAP PTPRD PTPRE PTPRF PTPRG PTPRH PTPRJ PTPRK PTPRM PTPRN PTPRN2 PTPRO PTPRQ PTPRR PTPRS PTPRU PTPRZ1 PTRH1 PTRH2 PTRHD1 PTS PTTG1 PTTG1IP PUDP PUF60
PUM1 PUM2 PUM3 PURA PURB PURG PUS1 PUS10 PUS3 PUS7 PUS7L PUSL1 PVALB PVALEF PVR PVRIG PWP1 PWWP2A PWWP2B PWWP3A PWWP3B PXDC1 PXDN PXDNL PXK
PXMP2 PXMP4 PXN PXT1 PXYLP1 PYCARD PYCR1 PYCR2 PYCR3 PYDC1 PYGB PYGL PYGM PYGO1 PYGO2 PYHIN1 PYM1 PYROXD1 PYROXD2 PYURF PYY PZP QARS1 QDPR QKI
QNG1 QPCT QPCTL QPRT QRFP QRFPR QRICH1 QRICH2 QRSL1 QSER1 QSOX1 QSOX2 QTGAL QTMAN QTRT1 QTRT2 R3HCC1 R3HCC1L R3HDM1 R3HDM2 R3HDM4 R3HDML RAB10 RAB11A RAB11B
RAB11FIP1 RAB11FIP2 RAB11FIP3 RAB11FIP4 RAB11FIP5 RAB12 RAB13 RAB14 RAB15 RAB17 RAB18 RAB19 RAB1A RAB1B RAB20 RAB21 RAB22A RAB23 RAB24 RAB25 RAB26 RAB27A RAB27B RAB28 RAB29
RAB2A RAB2B RAB30 RAB31 RAB32 RAB33A RAB33B RAB34 RAB35 RAB36 RAB37 RAB39A RAB39B RAB3A RAB3B RAB3C RAB3D RAB3GAP1 RAB3GAP2 RAB3IL1 RAB3IP RAB40A RAB40AL RAB40B RAB40C
RAB41 RAB42 RAB43 RAB44 RAB4A RAB4B RAB5A RAB5B RAB5C RAB5IF RAB6A RAB6B RAB6D RAB7A RAB7B RAB8A RAB8B RAB9A RAB9B RABAC1 RABEP1 RABEP2 RABEPK RABGAP1 RABGAP1L
RABGEF1 RABGGTA RABGGTB RABIF RABL2A RABL2B RABL3 RABL6 RAC1 RAC2 RAC3 RACGAP1 RACK1 RAD1 RAD17 RAD18 RAD21 RAD21L1 RAD23A RAD23B RAD50 RAD51 RAD51AP1 RAD51AP2 RAD51B
RAD51C RAD51D RAD52 RAD54B RAD54L RAD54L2 RAD9A RAD9B RADIL RADX RAE1 RAET1E RAET1G RAET1L RAF1 RAG1 RAG2 RAI1 RAI14 RAI2 RALA RALB RALBP1 RALGAPA1 RALGAPA2
RALGAPB RALGDS RALGPS1 RALGPS2 RALY RALYL RAMAC RAMP1 RAMP2 RAMP3 RAN RANBP1 RANBP10 RANBP17 RANBP2 RANBP3 RANBP3L RANBP6 RANBP9 RANGAP1 RANGRF RAP1A RAP1B RAP1GAP RAP1GAP2
RAP1GDS1 RAP2A RAP2B RAP2C RAPGEF1 RAPGEF2 RAPGEF3 RAPGEF4 RAPGEF5 RAPGEF6 RAPGEFL1 RAPH1 RARA RARB RARG RARRES1 RARRES2 RARS1 RARS2 RASA1 RASA2 RASA3 RASA4 RASAL1 RASAL2
RASAL3 RASD1 RASD2 RASEF RASGEF1A RASGEF1B RASGEF1C RASGRF1 RASGRF2 RASGRP1 RASGRP2 RASGRP3 RASGRP4 RASIP1 RASL10A RASL10B RASL11A RASL11B RASL12 RASSF1 RASSF10 RASSF2 RASSF3 RASSF4 RASSF5
RASSF6 RASSF7 RASSF8 RASSF9 RAVER1 RAVER2 RAX RB1 RB1CC1 RBAK RBAK-RBAKDN RBBP4 RBBP5 RBBP6 RBBP7 RBBP8 RBBP8NL RBBP9 RBCK1 RBFA RBFOX1 RBFOX2 RBFOX3 RBIS RBKS
RBL1 RBL2 RBM10 RBM11 RBM12 RBM12B RBM14 RBM15 RBM15B RBM17 RBM18 RBM19 RBM20 RBM22 RBM23 RBM24 RBM25 RBM26 RBM27 RBM28 RBM3 RBM33 RBM34 RBM38 RBM39
RBM4 RBM41 RBM42 RBM43 RBM44 RBM45 RBM47 RBM48 RBM4B RBM5 RBM6 RBM7 RBM8A RBMS1 RBMS2 RBMS3 RBMX RBMX2 RBMXL1 RBMXL2 RBP1 RBP4 RBP5 RBP7 RBPJ
RBPJL RBPMS RBPMS2 RBSN RBX1 RC3H1 RC3H2 RCAN1 RCAN2 RCAN3 RCBTB1 RCBTB2 RCC1 RCC1L RCC2 RCCD1 RCE1 RCHY1 RCL1 RCN1 RCN2 RCN3 RCOR1 RCOR2 RCOR3
RCSD1 RCVRN RDH10 RDH11 RDH13 RDH14 RDH5 RDM1 RDX REC114 REC8 RECK RECQL RECQL4 RECQL5 REDIC1 REEP1 REEP2 REEP3 REEP4 REEP5 REEP6 REG4 REL RELA
RELB RELCH RELL1 RELL2 RELN RELT REM2 RENBP REP15 REPIN1 REPS1 REPS2 RER1 RERE RERG RERGL RESF1 RESP18 REST RET RETREG1 RETREG2 RETREG3 RETSAT REV1
REV3L REX1BD REXO1 REXO2 REXO4 REXO5 RFC1 RFC2 RFC3 RFC4 RFC5 RFESD RFFL RFK RFLNA RFNG RFPL2 RFPL3 RFT1 RFTN1 RFTN2 RFWD3 RFX1 RFX2 RFX3
RFX4 RFX5 RFX6 RFX7 RFX8 RFXANK RFXAP RGCC RGL1 RGL2 RGL3 RGL4 RGMA RGMB RGN RGP1 RGPD8 RGR RGS1 RGS10 RGS11 RGS12 RGS14 RGS16 RGS17
RGS18 RGS19 RGS2 RGS20 RGS22 RGS3 RGS4 RGS5 RGS6 RGS7 RGS7BP RGS9 RGS9BP RGSL1 RHAG RHBDD1 RHBDD2 RHBDD3 RHBDF1 RHBDF2 RHBDL1 RHBDL2 RHBDL3 RHBG RHCE
RHCG RHEB RHEBL1 RHEX RHNO1 RHOA RHOB RHOBTB1 RHOBTB2 RHOBTB3 RHOC RHOD RHOF RHOG RHOH RHOJ RHOQ RHOT1 RHOT2 RHOU RHOV RHOXF1 RHPN1 RHPN2 RIBC1
RIBC2 RIC1 RIC3 RIC8A RIC8B RICTOR RIDA RIF1 RIGI RIIAD1 RILP RILPL1 RILPL2 RIMBP2 RIMKLA RIMKLB RIMOC1 RIMS1 RIMS2 RIMS3 RIMS4 RIN1 RIN2 RIN3 RING1
RINL RINT1 RIOK1 RIOK2 RIOK3 RIOX1 RIOX2 RIPK1 RIPK2 RIPK4 RIPOR1 RIPOR2 RIPOR3 RIPPLY1 RIPPLY2 RIPPLY3 RIT1 RITA1 RLBP1 RLF RLIG1 RLIM RLN3 RMC1 RMDN1
RMDN2 RMDN3 RMI1 RMI2 RMND1 RMND5A RMND5B RMP64 RNASE1 RNASE10 RNASE11 RNASE13 RNASE4 RNASE6 RNASE7 RNASE8 RNASE9 RNASEH1 RNASEH2A RNASEH2B RNASEH2C RNASEK RNASEK-C17orf49 RNASEL RNASET2
RND1 RND2 RND3 RNF10 RNF103 RNF11 RNF111 RNF112 RNF113A RNF114 RNF115 RNF121 RNF122 RNF123 RNF125 RNF126 RNF128 RNF13 RNF130 RNF135 RNF138 RNF139 RNF14 RNF141 RNF144A
RNF144B RNF145 RNF146 RNF149 RNF150 RNF151 RNF152 RNF157 RNF166 RNF167 RNF168 RNF169 RNF170 RNF175 RNF180 RNF181 RNF182 RNF185 RNF186 RNF187 RNF19A RNF19B RNF2 RNF20 RNF207
RNF208 RNF212 RNF212B RNF213 RNF214 RNF215 RNF216 RNF217 RNF220 RNF222 RNF223 RNF224 RNF225 RNF227 RNF24 RNF25 RNF26 RNF31 RNF32 RNF34 RNF38 RNF39 RNF4 RNF40 RNF41
RNF43 RNF44 RNF5 RNF6 RNF7 RNF8 RNFT1 RNFT2 RNGTT RNH1 RNLS RNMT RNPC3 RNPEP RNPEPL1 RNPS1 RO60 ROBO1 ROBO2 ROBO3 ROBO4 ROCK1 ROCK2 ROGDI ROM1
ROMO1 ROPN1 ROPN1L ROR1 ROR2 RORA RORB RORC RP1 RP1L1 RP2 RP9 RPA1 RPA2 RPA3 RPAIN RPAP1 RPAP2 RPAP3 RPE RPEL1 RPF1 RPF2 RPGR RPGRIP1
RPGRIP1L RPH3A RPH3AL RPIA RPL10 RPL10A RPL10L RPL11 RPL12 RPL13 RPL13A RPL14 RPL15 RPL17 RPL17-C18orf32 RPL18 RPL18A RPL19 RPL21 RPL22 RPL22L1 RPL23 RPL23A RPL24 RPL26
RPL26L1 RPL27 RPL27A RPL28 RPL29 RPL3 RPL30 RPL31 RPL32 RPL34 RPL35 RPL35A RPL36 RPL36A RPL36A-HNRNPH2 RPL36AL RPL37 RPL37A RPL38 RPL39 RPL39L RPL3L RPL4 RPL41 RPL5
RPL6 RPL7 RPL7A RPL7L1 RPL8 RPL9 RPLP0 RPLP1 RPLP2 RPN1 RPN2 RPP14 RPP21 RPP25 RPP25L RPP30 RPP38 RPP40 RPRD1A RPRD1B RPRD2 RPRM RPRML RPS10 RPS10-NUDT3
RPS11 RPS12 RPS13 RPS14 RPS15 RPS15A RPS16 RPS17 RPS18 RPS19 RPS19BP1 RPS2 RPS20 RPS21 RPS23 RPS24 RPS25 RPS26 RPS27 RPS27A RPS27L RPS28 RPS29 RPS3 RPS3A
RPS4X RPS4Y1 RPS5 RPS6 RPS6KA1 RPS6KA2 RPS6KA3 RPS6KA4 RPS6KA5 RPS6KA6 RPS6KB1 RPS6KB2 RPS6KC1 RPS6KL1 RPS7 RPS8 RPS9 RPSA RPTOR RPUSD1 RPUSD2 RPUSD3 RPUSD4 RRAD RRAGA
RRAGB RRAGC RRAGD RRAS RRAS2 RRBP1 RREB1 RRM1 RRM2 RRM2B RRN3 RRP1 RRP12 RRP15 RRP1B RRP36 RRP7A RRP8 RRP9 RRS1 RSAD1 RSAD2 RSBN1 RSBN1L RSF1
RSL1D1 RSL24D1 RSPH1 RSPH14 RSPH3 RSPH4A RSPH6A RSPH9 RSPO1 RSPO2 RSPO3 RSPO4 RSPRY1 RSRC1 RSRC2 RSRP1 RSU1 RTBDN RTCA RTCB RTEL1 RTEL1-TNFRSF6B RTF1 RTF2 RTKN
RTKN2 RTL10 RTL5 RTL6 RTL8A RTL8B RTL8C RTL9 RTN1 RTN2 RTN3 RTN4 RTN4IP1 RTN4R RTN4RL1 RTN4RL2 RTP3 RTP4 RTP5 RTRAF RTTN RUBCN RUBCNL RUFY1 RUFY2
RUFY3 RUFY4 RUMY1 RUMY2 RUNDC1 RUNDC3A RUNDC3B RUNX1 RUNX1T1 RUNX2 RUNX3 RUSC1 RUSC2 RUSF1 RUVBL1 RUVBL2 RWDD1 RWDD2A RWDD2B RWDD3 RWDD4 RXFP3 RXFP4 RXRA RXRB
RXRG RXYLT1 RYBP RYK RYR1 RYR2 RYR3 S100A1 S100A10 S100A11 S100A13 S100A14 S100A16 S100A2 S100A3 S100A4 S100A5 S100A6 S100A9 S100B S100P S100PBP S100Z S1PR1 S1PR2
S1PR3 S1PR4 S1PR5 SAA1 SAA2 SAA2-SAA4 SAA4 SAAL1 SAC3D1 SACK1A SACK1B SACK1D SACK1E SACK1F SACK1G SACK1H SACM1L SACS SAE1 SAFB SAFB2 SAGE1 SALL1 SALL2 SALL3
SALL4 SAMD10 SAMD11 SAMD12 SAMD13 SAMD14 SAMD15 SAMD3 SAMD4A SAMD4B SAMD5 SAMD8 SAMD9 SAMD9L SAMHD1 SAMM50 SAMSN1 SAMTOR SANBR SAP130 SAP18 SAP25 SAP30 SAP30BP SAP30L
SAPCD1 SAPCD2 SAR1A SAR1B SARAF SARDH SARM1 SARNP SARS1 SARS2 SART1 SART3 SASH1 SASH3 SASS6 SAT1 SAT2 SATB1 SATB2 SATL1 SAV1 SAXO1 SAXO2 SAXO4 SAXO5
SAXO6 SAYSD1 SBDS SBF1 SBF2 SBK1 SBK2 SBK3 SBNO1 SBNO2 SBSN SBSPON SC5D SCAF1 SCAF11 SCAF4 SCAF8 SCAI SCAMP1 SCAMP2 SCAMP3 SCAMP4 SCAMP5 SCAND1 SCAND3
SCAP SCAPER SCARA3 SCARA5 SCARB1 SCARB2 SCARF1 SCARF2 SCCPDH SCD SCD5 SCFD1 SCFD2 SCG2 SCG3 SCG5 SCGB1A1 SCGB1D2 SCGB2A1 SCGB2B2 SCGB3A2 SCGN SCHIP1 SCIMP SCIN
SCLT1 SCLY SCMH1 SCML1 SCML2 SCML4 SCN1B SCN2A SCN2B SCN3A SCN3B SCN4A SCN4B SCN5A SCN7A SCN8A SCN9A SCNM1 SCNN1A SCNN1B SCNN1G SCO1 SCO2 SCOC SCP2
SCPEP1 SCRG1 SCRIB SCRN1 SCRN2 SCRN3 SCRT1 SCT SCTR SCUBE1 SCUBE2 SCUBE3 SCX SCYGR1 SCYL1 SCYL2 SCYL3 SDAD1 SDC1 SDC2 SDC3 SDC4 SDCBP SDCBP2 SDCCAG8
SDE2 SDF2 SDF2L1 SDF4 SDHA SDHAF1 SDHAF2 SDHAF3 SDHAF4 SDHB SDHC SDHD SDK1 SDK2 SDR39U1 SDR42E1 SDR42E2 SDS SDSL SEBOX SEC11A SEC11C SEC13 SEC14L1 SEC14L2
SEC14L4 SEC14L5 SEC14L6 SEC16A SEC16B SEC22A SEC22B SEC22C SEC23A SEC23B SEC23IP SEC24A SEC24B SEC24C SEC24D SEC31A SEC31B SEC61A1 SEC61A2 SEC61B SEC61G SEC62 SEC63 SECISBP2 SECISBP2L
SECTM1 SEH1L SEL1L SEL1L2 SEL1L3 SELE SELENBP1 SELENOF SELENOH SELENOI SELENOK SELENOM SELENON SELENOO SELENOP SELENOS SELENOT SELENOV SELENOW SELL SELPLG SEM1 SEMA3A SEMA3B SEMA3C
SEMA3D SEMA3E SEMA3F SEMA3G SEMA4A SEMA4B SEMA4C SEMA4D SEMA4F SEMA4G SEMA5A SEMA5B SEMA6A SEMA6B SEMA6C SEMA6D SEMA7A SENP1 SENP2 SENP3 SENP3-EIF4A1 SENP5 SENP6 SENP7 SENP8
SEPHS1 SEPHS2 SEPSECS SEPTIN1 SEPTIN10 SEPTIN11 SEPTIN12 SEPTIN2 SEPTIN3 SEPTIN4 SEPTIN5 SEPTIN6 SEPTIN7 SEPTIN8 SEPTIN9 SERAC1 SERBP1 SERF2 SERGEF SERHL2 SERINC1 SERINC2 SERINC3 SERINC4 SERINC5
SERP1 SERP2 SERPINA1 SERPINA10 SERPINA11 SERPINA12 SERPINA3 SERPINA4 SERPINA5 SERPINA6 SERPINA7 SERPINB1 SERPINB5 SERPINB6 SERPINB7 SERPINB8 SERPINB9 SERPINC1 SERPIND1 SERPINE1 SERPINE2 SERPINE3 SERPINF1 SERPINF2 SERPING1
SERPINH1 SERPINI1 SERTAD1 SERTAD2 SERTAD3 SERTAD4 SERTM1 SESN1 SESN2 SESN3 SESTD1 SET SETBP1 SETD1A SETD1B SETD2 SETD3 SETD4 SETD5 SETD6 SETD7 SETD9 SETDB1 SETDB2 SETMAR
SETX SEZ6 SEZ6L SEZ6L2 SF1 SF3A1 SF3A2 SF3A3 SF3B1 SF3B2 SF3B3 SF3B4 SF3B5 SF3B6 SFI1 SFMBT1 SFMBT2 SFN SFPQ SFR1 SFRP1 SFRP2 SFRP4 SFRP5 SFSWAP
SFT2D1 SFT2D2 SFT2D3 SFTA2 SFTA3 SFTPA1 SFTPA2 SFTPB SFTPC SFTPD SFXN1 SFXN2 SFXN3 SFXN4 SFXN5 SGCA SGCB SGCE SGCZ SGF29 SGIP1 SGK1 SGK2 SGK3 SGMS1
SGMS2 SGO1 SGO2 SGPL1 SGPP1 SGPP2 SGSH SGSM1 SGSM2 SGSM3 SGTA SGTB SH2B1 SH2B2 SH2B3 SH2D1B SH2D2A SH2D3A SH2D3C SH2D4A SH2D4B SH2D5 SH2D6 SH2D7 SH3BGR
SH3BGRL SH3BGRL2 SH3BGRL3 SH3BP1 SH3BP2 SH3BP4 SH3BP5 SH3BP5L SH3D19 SH3GL1 SH3GL2 SH3GL3 SH3GLB1 SH3GLB2 SH3KBP1 SH3PXD2A SH3PXD2B SH3RF1 SH3RF2 SH3RF3 SH3TC1 SH3TC2 SH3YL1 SHANK1 SHANK2
SHANK3 SHARPIN SHB SHBG SHC1 SHC2 SHC3 SHC4 SHCBP1 SHCBP1L SHD SHE SHF SHFL SHH SHISA2 SHISA3 SHISA4 SHISA5 SHISA6 SHISA7 SHISA8 SHISA9 SHISAL2A SHISAL2B
SHKBP1 SHLD1 SHLD2 SHLD3 SHMT1 SHMT2 SHOC1 SHOC2 SHOX SHOX2 SHPK SHPRH SHQ1 SHROOM1 SHROOM2 SHROOM3 SHTN1 SIAE SIAH1 SIAH2 SIDT1 SIDT2 SIGIRR SIGLEC10 SIGLEC14
SIGLEC15 SIGLEC5 SIGLEC6 SIGLEC9 SIGLECL1 SIGMAR1 SIK2 SIK3 SIKE1 SIL1 SIM1 SIM2 SIMC1 SIN3A SIN3B SINHCAF SIPA1 SIPA1L1 SIPA1L2 SIPA1L3 SIRAL1 SIRAL2 SIRPA SIRPG SIRT1
SIRT2 SIRT3 SIRT4 SIRT5 SIRT6 SIRT7 SIT1 SIVA1 SIX1 SIX2 SIX3 SIX4 SIX5 SIX6 SKA1 SKA2 SKA3 SKAP1 SKAP2 SKI SKIC2 SKIC3 SKIC8 SKIDA1 SKIL
